plasma membrane (part 9 of 10)
Homo sapiens, Gene Ontology annotations

The membrane surrounding a cell that separates the cell from its external environment. It consists of a phospholipid bilayer and associated proteins.

Identifier: GO:0005886
Synonyms: cell membrane; cellular membrane; cytoplasmic membrane; plasmalemma
Parent terms: is a membrane; part of cell periphery
Child terms with annotated genes: cornified envelope (60); immunological synapse (53); phagocytic cup (31); external side of plasma membrane (386); cytoplasmic side of plasma membrane (178); lateral plasma membrane (72); extrinsic component of plasma membrane (104); leading edge membrane (189); cell trailing edge membrane (2); growth cone membrane (8); sarcolemma (140); cell body membrane (31); tetraspanin-enriched microdomain (10); sperm plasma membrane (13); plasma membrane region (1373); plasma membrane protein complex (666); apical plasma membrane urothelial plaque (4)
Aspect: cellular component
Further genes annotated only to more specific terms: 430
Evidence codes: EXP inferred from experiment; HDA high-throughput direct assay; IBA biological aspect of ancestor; IC inferred by curator; IDA direct assay; IEA electronic annotation; IGI genetic interaction; IMP mutant phenotype; IPI physical interaction; ISM sequence model; ISS sequence or structural similarity; NAS non-traceable author statement; RCA reviewed computational analysis; TAS traceable author statement

Genes annotated directly, continued:
- PTGER4: is active in, IDA (part of macrophage) PMID:16424369; IDA PMID:8163486; IBA | located in, TAS; IEA
- ADAM29: is active in, IBA | located in, TAS PMID:10512762
- TNFRSF21: is active in, IBA | located in, IDA; IDA PMID:19654028; TAS; ISS; 1 more
- AVPR2: is active in, IDA PMID:33742150; IBA | located in, TAS PMID:10749568; TAS PMID:1303257; IDA PMID:14757828; EXP PMID:23236378; 2 more
- UPK1A: is active in, IBA | located in, TAS PMID:15088894; TAS; ISS
- UBE2D3: located in, IDA; EXP PMID:18508924; IEA
- HSP90AA1: is active in, IBA | located in, EXP PMID:11276205; TAS; IEA
- PRKCH: located in, IDA PMID:15632189; IEA
- MSR1: is active in, IDA PMID:29057947; IBA | located in, TAS PMID:8093617; TAS; ISS (part of microglial cell; existence overlaps neonate stage); IEA
- RAB23: is active in, IBA | located in, IDA; IDA PMID:17646400; ISS; IEA
- SLC34A1: located in, IDA; IMP PMID:20335586; IDA PMID:26047794; NAS PMID:8327470; 2 more
- TRBV16: is active in, IBA | located in, NAS PMID:20452950; IEA
- INPP5A: located in, IDA PMID:8626616; TAS; IEA
- SLITRK4: located in, EXP PMID:27812321; TAS; IEA
- HTR2A: is active in, IBA | located in, IDA PMID:15862800; IDA PMID:18703043; EXP PMID:28129538; TAS PMID:9109547; 2 more
- OGT: located in, IDA; IDA PMID:18288188; ISS; IEA
- PLA2G3: located in, EXP PMID:12522102; IEA
- TACR1: is active in, IBA | located in, IDA; TAS PMID:10611312; TAS PMID:1657150; IDA PMID:17986524; 3 more
- SLC36A1: located in, EXP PMID:12527723; EXP PMID:12809675; EXP PMID:19549785; TAS; 1 more
- SLITRK6: is active in, IBA | located in, IDA; IDA PMID:23543054; TAS; IEA
- IGKV2-28: located in, NAS PMID:20176268; NAS PMID:22158414; TAS; IEA
- DENND2B: located in, EXP PMID:29030480; IEA
- IGHV4-61: located in, NAS PMID:20176268; NAS PMID:22158414; IEA
- IRS4: is active in, IBA | located in, TAS PMID:9553137; TAS; IEA
- IL13: located in, IPI PMID:18243101
- GRM5 (glutamate metabotropic receptor 5): is active in, IBA | located in, IMP PMID:7908515; TAS PMID:7908515; TAS; IEA
- HLA-DQA2: located in, NAS PMID:3036828; TAS; IEA
- PDCD1LG2: is active in, IDA PMID:15253154 | located in, TAS; IEA
- CRACR2A: located in, EXP PMID:30814157; IDA PMID:30814157; IEA
- KITLG: is active in, IBA | located in, NAS PMID:10049787; IDA PMID:26522471; TAS; IEA
- EDA2R (ectodysplasin A2 receptor): is active in, IBA | located in, IDA PMID:12270937; TAS; IEA
- KRAS: is active in, IBA | located in, IDA PMID:23524970; IDA PMID:28619714; EXP PMID:29239724; TAS; 1 more
- LGALS3 (galectin 3): located in, TAS PMID:9162064; TAS
- PARD6B: located in, IDA PMID:12545177; TAS; IEA
- DHH: located in, EXP PMID:24342078; IDA PMID:24342078; ISS; IEA
- SLC9A6: is active in, IBA | located in, IDA; IDA PMID:11940519; IDA PMID:28635961; EXP PMID:30296617; 2 more
- FCMR: is active in, IBA | located in, IDA; IDA PMID:19858324; EXP PMID:21908424; IDA PMID:21908732; 3 more
- DEGS1: located in, TAS PMID:9188692; TAS
- IZUMO1R: is active in, ISS (part of oocyte); IBA; IEA | located in, IDA PMID:30517645; TAS; IEA
- SLC26A8: is active in, IBA | located in, IDA PMID:11278976
- SIGLEC7: is active in, IBA | located in, TAS PMID:10567377; TAS
- TRAV14DV4: located in, NAS PMID:20452950; IEA
- PCDHA4: is active in, IBA | located in, IDA; TAS PMID:10380929; IEA; ISS
- CD177: located in, EXP PMID:12239154; IDA PMID:12675722; IDA PMID:17244676; EXP PMID:17580308; 10 more
- VEZT: is active in, IBA | located in, EXP PMID:15090598; IEA
- RHOB: is active in, IBA | located in, IDA PMID:15226397; IDA PMID:19637314; TAS; IEA
- GSDMB: is active in, IDA PMID:28154144; IDA PMID:32299851; IDA PMID:36157507; IDA PMID:36899106 | located in, EXP PMID:36157507; EXP PMID:36899106; IEA
- SIRPB1: is active in, IBA | located in, EXP PMID:10604985; TAS PMID:9062191; TAS; IEA
- KIAA0319: is active in, IBA | located in, EXP PMID:18063668; IDA PMID:19419997; TAS; IEA
- IZUMO1: is active in, IDA PMID:15759005; IBA | located in, TAS; ISS; IEA
- MARCHF1 (membrane associated ring-CH-type finger 1): located in, IDA PMID:19117940; IEA
- TRADD: located in, IDA PMID:22510408; NAS PMID:33495445
- MIF: located in, IDA (part of chondrocyte) PMID:24569872
- TMPRSS2: is active in, IBA | located in, IDA; IDA PMID:21068237; EXP PMID:38964328; TAS PMID:9325052; 2 more
- CARD11: is active in, IBA | located in, IDA PMID:12154360; TAS; IEA
- PLEKHO1: located in, EXP PMID:10799509; EXP PMID:11827170; EXP PMID:14729969; EXP PMID:15254037; 2 more
- SLC11A2 (solute carrier family 11 member 2): is active in, IBA | located in, IMP PMID:11891802; IDA PMID:15792797; IDA PMID:17109629; IMP PMID:17932044; 5 more
- ATP6AP1 (ATPase H+ transporting accessory protein 1): located in, NAS PMID:32001091
- GABRR1: is active in, IBA | located in, TAS PMID:10779366; EXP PMID:37659407; TAS; ISS; 1 more
- IGLV5-48: located in, NAS PMID:20176268; NAS PMID:22158414; IEA
- TLCD3A: located in, IDA PMID:12270127; IEA
- CFAP95: is active in, IBA | located in, IDA PMID:28345668; IEA
- SLC5A1: is active in, IBA | located in, IDA; IDA (part of epithelial cell) PMID:26945065; TAS PMID:8563765; TAS
- SCN4A: located in, IDA PMID:12766226; EXP PMID:15318338; TAS PMID:1659948; EXP PMID:16890191; 9 more
- IGKV1D-39: located in, NAS PMID:20176268; NAS PMID:22158414; TAS; IEA
- TRPV2: is active in, IBA | located in, IDA; IDA PMID:10201375; TAS PMID:10201375; TAS; 1 more
- TRBV4-1: is active in, IBA | located in, NAS PMID:20452950; IEA
- ORAI3: located in, EXP PMID:16807233; IDA PMID:32415068; IEA
- APC: colocalizes with, IDA PMID:16611247 | located in, IDA; EXP PMID:10947987; IDA PMID:20937854; IEA
- KCNMB2: located in, IDA PMID:10692449; TAS
- NINJ1: is active in, IDA PMID:37198476; IDA PMID:38396301; IDA PMID:38614101; IDA PMID:39667936; 1 more | located in, IEA
- GPR88: is active in, IBA | located in, IPI PMID:35501348; ISS; IEA
- RGS3: is active in, IBA | located in, IDA; EXP PMID:9858594; TAS; IEA
- APBB1: located in, IDA; IDA PMID:18468999; IEA
- ANO9: is active in, IBA | located in, EXP PMID:20056604; IDA PMID:22946059; IDA PMID:29604966; TAS; 1 more
- SLC38A4: is active in, IBA | located in, EXP PMID:11414754; EXP PMID:16148032; TAS; IEA
- ADRA2B (adrenoceptor alpha 2B): is active in, IBA | located in, TAS PMID:2164221; EXP PMID:23105096; EXP PMID:26811329; EXP PMID:27901063; 3 more
- RGS2: located in, IDA PMID:11278586; EXP PMID:17901199; EXP PMID:28784619; TAS; 1 more
- SNX5: located in, EXP PMID:15561769; IEA
- NTNG2: is active in, IBA | located in, IDA; EXP PMID:31668703; TAS; ISS; 1 more
- ACVR2A: is active in, IBA; IEA; ISS PMID:25368322 | located in, TAS PMID:1314589; TAS; ISS; IEA
- DCLK1 (doublecortin like kinase 1): located in, TAS PMID:10036192
- TSPAN15 (tetraspanin 15): is active in, IBA | located in, IDA; IDA PMID:23091066; EXP PMID:26686862; IDA PMID:30463011; 3 more
- MILR1: located in, NAS PMID:20526344; IEA
- SLC10A7: is active in, IBA | located in, IDA PMID:17628207; EXP PMID:30082715; IEA
- BAIAP2: is active in, IBA | located in, IDA; TAS PMID:10343108; IEA
- DDX3X: located in, EXP PMID:23413191; IDA PMID:29899501; IEA
- IGHV4-31: located in, NAS PMID:20176268; NAS PMID:22158414; IEA
- SIGMAR1: located in, EXP PMID:23314020; IEA
- ESAM: is active in, IBA | located in, IDA PMID:20298433; IDA PMID:36996813; TAS; IEA
- GPR183: is active in, IBA | located in, IDA; EXP PMID:16540462; IDA PMID:18628402; IDA PMID:21673108; 4 more
- IL17RA: is active in, IC PMID:27184415; IBA | located in, EXP PMID:17911633; NAS PMID:28254169; NAS PMID:30770417; NAS PMID:34293699; 4 more
- FOLH1: is active in, IBA | located in, IDA PMID:12949938; TAS PMID:8417812; EXP PMID:9809977; TAS; 1 more
- FCRL5: is active in, IDA PMID:16849395 | located in, IEA
- FZD6 (frizzled class receptor 6): is active in, IBA | located in, IDA; TAS; ISS; IEA; 1 more
- FCGR2B: located in, NAS PMID:2139735; IDA PMID:2142460; IDA (part of hippocampal neuron) PMID:23921129; TAS; 1 more
- SLC6A3: is active in, IBA | located in, IDA PMID:11343649; IDA PMID:12958153; IDA PMID:15505207; IDA PMID:21957239; 2 more
- SLC13A4: is active in, IBA | located in, TAS PMID:10535998; TAS
- SSTR4: is active in, IBA | located in, TAS PMID:8100352; TAS; IEA
- GLUL (glutamate-ammonia ligase): located in, IDA PMID:30158707; IEA
- ST14: is active in, IBA | located in, TAS PMID:10373424; TAS PMID:10831593; TAS
- KLRC2: is active in, IBA | located in, EXP PMID:20952657; IDA PMID:21825173; TAS PMID:8436421; IDA PMID:9655483; 2 more
- IGHV3-66: located in, NAS PMID:20176268; NAS PMID:22158414; IEA

Genes annotated directly: is active in, IBA | located in, IEA (537):
A0A191URJ7 A0A1W2PQF6 A0A1W2PRS3 A0A2R8YCY7 A0A5F9Z9Y6 A0A5F9ZH88 ADAM7 AGTRAP ALPP AMER3 ANKS4B ANTXRL ANXA7 AQP7B ARF4 AXIN1 BAIAP2L2 BCR BEST4 BLK C1QTNF5 CALHM3 CALHM4 CD163L1 CD5L
CDC42EP5 CDH16 CDHR1 CDHR4 CELSR3 CLDN22 CLDN23 CLDN24 CLDN25 CNNM1 CNNM2 CNNM3 CNTN1 CNTN6 CNTNAP3 CNTNAP4 CRB1 DCHS2 DIRAS3 DLL3 DRP2 DUSP15 DYTN ENHO EQTN
ERAS FAT2 FAT3 FAT4 FER FES FNBP1L FYB1 FYB2 FZD8 GABRE GEM GPR101 GPR119 GPR141 GPR149 GPR151 GPR152 GPR173 GPR21 GPR32P1 GPR33 GPRC5B GSG1L HOMER1
IFITM10 IGSF9 IL17RD INPP5J JPH1 JPH3 JPH4 KIR2DL5A KIR2DP1 KIR3DL3 KIR3DP1 KSR2 LOC112268384 LOC124905359 LOC128966728 LRIG2 LRIG3 LRRC19 LRRN4 LRRTM1 LRRTM3 LRRTM4 LY6L LY6S LYNX1
MAL2 MARVELD1 MEGF6 MPDZ MRGPRG MRGPRX3 MYO1F NKAIN1 NKAIN2 OR10A2 OR10A3 OR10A4 OR10A5 OR10A7 OR10AC1 OR10AD1 OR10AG1 OR10C1 OR10D3 OR10D4P OR10G2 OR10G6 OR10G8 OR10G9 OR10H1
OR10H3 OR10H4 OR10J6P OR10Q1 OR10V1 OR10W1 OR11L1 OR13A1 OR13C4 OR13C6P OR13C7 OR13C8 OR13C9 OR13D1 OR13F1 OR13H1 OR13J1 OR14A16 OR14C36 OR14I1 OR14K1 OR14L1 OR1B1 OR1E3 OR1F1
OR1F12P OR1F2P OR1G1 OR1I1 OR1J1 OR1J2 OR1J4 OR1L1 OR1L3 OR1L4 OR1L6 OR1L8 OR1M1 OR1N1 OR1P1 OR1Q1 OR1S1 OR1S2 OR2A12 OR2A14 OR2A2 OR2A5 OR2AE1 OR2AG1 OR2AG2
OR2AJ1 OR2AK2 OR2AP1 OR2B2 OR2B3 OR2B6 OR2B8 OR2D2 OR2D3 OR2F2 OR2G2 OR2G3 OR2G6 OR2H1 OR2H2 OR2I1 OR2K2 OR2L2 OR2L3 OR2L5 OR2L8 OR2M3 OR2M4 OR2M5 OR2T10
OR2T11 OR2T12 OR2T2 OR2T27 OR2T29 OR2T3 OR2T33 OR2T34 OR2T35 OR2T5 OR2T6 OR2T7 OR2T8 OR2V1 OR2V2 OR2W5 OR2W6P OR2Y1 OR2Z1 OR3A3 OR3A4P OR4A15 OR4A16 OR4A47 OR4A4P
OR4A5 OR4A8 OR4B1 OR4C11 OR4C13 OR4C15 OR4C16 OR4C3 OR4C45 OR4C46 OR4C5 OR4C6 OR4D1 OR4D10 OR4D11 OR4D5 OR4D6 OR4D9 OR4F15 OR4F16 OR4F21 OR4F4 OR4F5 OR4F6 OR4K1
OR4K13 OR4K14 OR4K15 OR4K17 OR4K2 OR4K3 OR4K5 OR4M2 OR4M2B OR4N2 OR4N4 OR4N5 OR4P4 OR4Q2 OR4S1 OR4S2 OR4X1 OR4X2 OR51A2 OR51A4 OR51A7 OR51B2 OR51B4 OR51B6 OR51C1
OR51F1 OR51F2 OR51G1 OR51G2 OR51H1 OR51I1 OR51I2 OR51J1 OR51M1 OR51Q1 OR51S1 OR51T1 OR51V1 OR52A4P OR52A5 OR52B2 OR52B4 OR52D1 OR52E1 OR52E2 OR52E4 OR52E5 OR52E6 OR52I1 OR52I2
OR52J3 OR52K1 OR52K2 OR52L1 OR52L2P OR52M1 OR52N1 OR52N2 OR52N4 OR52N5 OR52P1 OR52R1 OR52W1 OR52Z1 OR56A1 OR56A3 OR56A5 OR56B1 OR56B2 OR56B4 OR5A1 OR5A2 OR5AC1 OR5AC2 OR5AK2
OR5AK3P OR5AP2 OR5AS1 OR5AU1 OR5B12 OR5B17 OR5B2 OR5B21 OR5B3 OR5BS1 OR5C1 OR5D13 OR5D16 OR5D18 OR5F1 OR5G3 OR5H1 OR5H14 OR5H15 OR5H2 OR5H6 OR5H8 OR5I1 OR5J2 OR5K2
OR5K3 OR5K4 OR5L1 OR5L2 OR5M1 OR5M10 OR5M11 OR5M3 OR5M8 OR5M9 OR5P2 OR5T1 OR5T2 OR5T3 OR5W2 OR6B1 OR6B2 OR6B3 OR6C1 OR6C2 OR6C3 OR6C4 OR6C65 OR6C68 OR6C70
OR6C74 OR6C75 OR6C76 OR6J1 OR6M1 OR6N1 OR6Q1 OR6S1 OR6T1 OR6V1 OR6X1 OR6Y1 OR7A10 OR7A17 OR7A2P OR7A5 OR7C2 OR7D2 OR7E24 OR7G1 OR7G3 OR8A1 OR8B12 OR8B2 OR8B4
OR8B8 OR8D2 OR8D4 OR8G1 OR8G2P OR8G3 OR8G5 OR8H1 OR8H2 OR8H3 OR8I2 OR8J1 OR8J3 OR8K1 OR8K5 OR8S1 OR8U1 OR8U3 OR8U9 OR9G4 OR9I1 OR9K2 OR9Q1 OR9Q2 OSCAR
PACSIN3 PALS2 PAQR7 PCDH10 PCDH11Y PCDH15 PCDH17 PCDH18 PCDH20 PCDH9 PCDHA12 PCDHA13 PCDHA9 PCDHB1 PCDHB10 PCDHB13 PCDHB14 PCDHB16 PCDHB18P PCDHB5 PCDHB7 PCDHB9 PCDHGA1 PCDHGA10 PCDHGA11
PCDHGA12 PCDHGA2 PCDHGA3 PCDHGA4 PCDHGA5 PCDHGA6 PCDHGA7 PCDHGA8 PCDHGA9 PCDHGB1 PCDHGB3 PCDHGB4 PCDHGB5 PCDHGB6 PCDHGB7 PCDHGC3 PCDHGC4 PCDHGC5 PIEZO2 PIP5K1C PIRT PLCD4 PLEK2 PRAM1 PREX2
PRICKLE3 RAB3B RAB3C RAB40A RAB40B RAB40C RAB8B RALGPS1 RALGPS2 RAPSN REM2 RGMA RIT1 ROS1 RRAD RTBDN SEMA4B SEMA4G SEMA6C SLC16A13 SLC16A14 SLC22A24 SLC26A5 SLC27A5 SLC75A1
SLC7A13 SPTB STXBP5 STXBP5L SYT11 SYT13 SYT15 SYT4 SYT7 SYT8 SYTL3 TLN2 TM2D1 TMC3 TMC4 TMC5 TMC7 TMC8 TMEM204 TMPRSS11A TMPRSS11F TMPRSS9 TRBV15 TRBV20OR9-2 TRIP10
TSPAN10 TSPAN2 VAMP5 VANGL1 VASN VAV3 VN1R1 VN1R17P VN1R2 VN1R3 VN1R4 VN1R5

Genes annotated directly: located in, IEA (377):
A0AAG2TVE0 GJE1 ADAM33 TBC1D3H SOCS7 ERVK-8 PRSS27 FEZ1 XKR3 CASP8 ERVK-9 OR11H1 IGKV3OR2-268 LIMS2 CYLD IGHV3OR16-13 RAB11FIP2 PHKA2 TRDD1 CALN1 SNAP91 ERVK-7 SEZ6 CAPRIN2 MAGI3
PTP4A3 RASA3 RASD1 OR1K1 HSD17B8 FLT3LG ERVFRD-1 P4HB ERVK-19 SHB ABCA9 GJA9 UMODL1 STK17B ABCA10 A0A2R8Y5I8 PRKD2 IGHV1OR21-1 PTN TBC1D3 A0A0J9YY99 ARAP3 RAB39A TRGV1 A0AAG2SWV4
IPCEF1 OR6K2 HERVK_113 TBC1D3B CDH22 TNS1 CRIM1 RPSA2 RASA1 MAF1 ITLN1 TAS2R36 GPR161 CPAMD8 RELN PHKA1 GPAM WASHC2C SLCO1B3-SLCO1B7 GPR63 ERVK-25 TRGV4 SEZ6L2 SLC17A8 OR9G9
NOXA1 SLC61A1 MIB1 FNTA MMP2 PAQR5 FCRL4 LGSN VTCN1 CD8B2 PARVG VSIG1 OR10J4 RAB39B NECAP2 GPR153 SYN2 GJB7 ARL13B CHL1 PKN1 GPR139 TMED1 AMIGO1 A0A0G2JRQ6
RACGAP1 OR11H7 CDIPT CEP112 NSMF NAE1 MYLIP OR6K3 MIB2 ERVK13-1 DCHS1 LZTS1 PRIMA1 GNGT2 CABP7 OR6N2 GPI PAQR9 TAPBPL ITPRIP GJB3 LMBRD2 IGHV3OR16-10 C14orf180 ARHGAP25
ERVK-5 RBSN RAB9A YIPF3 RASL10A TRGV5 RTP2 NKAIN4 TRGJ1 IGHV3OR15-7 LSP1 OR10J3 GPR142 DCSTAMP JMJD6 RAB33A IGDCC4 MESD LOC102724971 CDH20 TMEM126A PIK3IP1 DNAJC1 PIK3R5 OR11G2
CAMKV TMEM25 A0AAG2TU05 A0A8V8TLY5 TRDJ1 DDN UPK3B OR9A1P ASTN1 GJC3 ARHGAP35 RAB15 NKD1 TMEM240 SERPINA12 NRG4 IGHV3OR16-9 RAB38 A0AAG2SVT6 OR4E1 OR11H12 GJB6 UBL3 CAP2 RFTN2
PAQR6 DVL1 GDF5 SLC17A6 ERVK-10 OR10R2 TMEM102 RTL8C NRG2 OR11H2 ZMYND19 A0A0J9YW62 TRDV3 OR12D2 CNP TMEM59 SRI ERVK-6 SLC12A9 IGHV3OR16-17 GPR162 INPP5E ARPC2 ISLR2 LRRTM2
AMIGO2 IGHV1OR15-1 RAB19 ARHGAP10 TRGV2 IGHV3OR16-8 SLCO1B7 OR9A2 TBC1D3C SLC6A17 TRDV2 MMGT1 TUB ERVK-24 CFC1 ABCA4 CDH23 CLDND1 CLEC2A ARHGAP1 BTC Q9N2J8 SMIM9 REEP2 RASL10B
PPP1R16A HSPA5 OR9H1 C11orf24 CT83 SGK1 FCRL1 IZUMO3 EMCN RAB29 ANOS1 IGKV1OR2-108 ERVFC1 QSOX2 FXYD6P3 OR10K2 MAST2 PTP4A2 PDZK1P1 NECAP1 DOK7 TP53I13 NLN SLCO6A1 TMEM132A
MTUS1 DST OR12D1 NAPA EWSR1 OR10Z1 TBC1D3G TMPRSS4 CD24 GPR78 OR9A4 CISH INPPL1 LNX2 CTNNAL1 OR2A4 NKAIN3 GPR82 CHIC1 TBC1D3F CXCL16 TRDV1 TRGV8 OR12D3 LIME1
PITPNM2 FREM2 MYH10 GPSM3 RAB28 MMP17 CADM4 TMIGD2 FMN1 XKRX A0A0J9YWU9 PITPNM1 SMAD3 GNB5 ASAH2B IGHV2OR16-5 ARHGEF28 ERVW-1 VAV2 CRK CLIC6 IGSF9B GJB5 CPLX4 MTSS2
GOLPH3 FCGR2C FAIM2 ABHD2 RUNDC3A ERVPABLB-1 CDCP1 NRG1 GPR26 OR13G1 IGHV3OR16-12 CLMP IGHV4OR15-8 SNX20 TRAV8-7 TMEM74 FCRL2 PALM3 LRRK1 SMAP1 KLRG1 POTED TRGV11 PPP2CA CAMK1G
PRTG PLGRKT PHKB Q9N2K0 ERVK-21 OR10K1 MEGF11 HSP90B1 CAP1 ERVK-18 OR10T2 RIMS2 A0AAG2SXZ4 IGSF11 NETO1 FARP1 OR6K6 TAS2R33 NCEH1 PSD3 TAX1BP3 GNG14 TERT CD99L2 APCDD1L
PARVA AJUBA AR HEG1 MFAP3 SMIM23 MAGED1 SYNE2 SEPTIN2 CPLX3 RTP1 TRGV10 ALKAL1 GJB1 TRAF4 A0AAG2TV02 ERVS71-1 UGT1A1 ARHGAP24 GJD4 IGHV1OR15-9 VSTM4 PLA2G2F CSMD2 LIMS1
RIMBP2 LOC112267881

Genes annotated directly: located in, ISS; IEA (131):
- PLVAP (plasmalemma vesicle associated protein)
- MOSMO (modulator of smoothened)
- FMR1 (fragile X messenger ribonucleoprotein 1)
- EVC (EvC ciliary complex subunit 1)
- FRAS1 (Fraser extracellular matrix complex subunit 1)
- IDE (insulin degrading enzyme)
- PDCD10 (programmed cell death 10)
- RASD2 (RASD family member 2)
- TMEM182 (transmembrane protein 182)
- ELAPOR2 (endosome-lysosome associated apoptosis and autophagy regulator family member 2)
- FER1L5 (fer-1 like family member 5)
- MARCHF7 (membrane associated ring-CH-type finger 7)
- TBC1D3K (TBC1 domain family member 3K)
- TMEM147 (transmembrane protein 147)
- LRCH4 (leucine rich repeats and calponin homology domain containing 4)
- SULF1 (sulfatase 1)
- ROCK2 (Rho associated coiled-coil containing protein kinase 2)
- KSR1 (kinase suppressor of ras 1)
- PLA2G4E (phospholipase A2 group IVE)
- ZP2 (zona pellucida glycoprotein 2)
- YRDC (yrdC N6-threonylcarbamoyltransferase domain containing)
- TMEM106A (transmembrane protein 106A)
- SGPP1 (sphingosine-1-phosphate phosphatase 1)
- MYZAP (myocardial zonula adherens protein)
- RNF183 (ring finger protein 183)
- SLC33A2 (solute carrier family 33 member 2)
- INPP5D (inositol polyphosphate-5-phosphatase D)
- ZP3 (zona pellucida glycoprotein 3)
- PRSS42P (serine protease 42, pseudogene)
- DYNC2H1 (dynein cytoplasmic 2 heavy chain 1)
- CSMD3 (CUB and Sushi multiple domains 3)
- WDR54 (WD repeat domain 54)
- HM13 (histocompatibility minor 13)
- ERRFI1 (ERBB receptor feedback inhibitor 1)
- DOC2B (double C2 domain beta)
- EPRS1 (glutamyl-prolyl-tRNA synthetase 1)
- PPP3CB (protein phosphatase 3 catalytic subunit beta)
- RASA4B (RAS p21 protein activator 4B)
- TIPE3 (TNF alpha induced protein 8 like 3)
- VXN (vexin)
- SYNDIG1 (synapse differentiation inducing 1)
- DMPK (DM1 protein kinase)
- CAPN3 (calpain 3)
- PIK3R6 (phosphoinositide-3-kinase regulatory subunit 6)
- SMIM43 (small integral membrane protein 43)
- WASHC2A (WASH complex subunit 2A)
- CPD (carboxypeptidase D)
- TBC1D3E (TBC1 domain family member 3E)
- DENND4C (DENN domain containing 4C)
- PPL (periplakin)
- IRGM (immunity related GTPase M)
- CRCP (CGRP receptor component)
- RGS7BP (regulator of G protein signaling 7 binding protein)
- GPR107 (G protein-coupled receptor 107)
- OTOF (otoferlin)
- TBC1D3I (TBC1 domain family member 3I)
- DVL2 (dishevelled segment polarity protein 2)
- CTNNA2 (catenin alpha 2)
- RS1 (retinoschisin 1)
- FNDC4 (fibronectin type III domain containing 4)
- CAMK2A (calcium/calmodulin dependent protein kinase II alpha)
- SULF2 (sulfatase 2)
- LPCAT2 (lysophosphatidylcholine acyltransferase 2)
- FGF13 (fibroblast growth factor 13)
- TMEM184A (transmembrane protein 184A)
- TBC1D3L (TBC1 domain family member 3L)
- TMED10 (transmembrane p24 trafficking protein 10)
- GNG5B (G protein subunit gamma 5B)
- USH1G (USH1 protein network component sans)
- PARK7 (Parkinsonism associated deglycase)
- PLA2G4F (phospholipase A2 group IVF)
- UBE2B (ubiquitin conjugating enzyme E2 B)
- FRRS1L (ferric chelate reductase 1 like)
- RIMS1 (regulating synaptic membrane exocytosis 1)
- DSTYK (dual serine/threonine and tyrosine protein kinase)
- STAC2 (SH3 and cysteine rich domain 2)
- NIPAL4 (NIPA like domain containing 4)
- BLTP2 (bridge-like lipid transfer protein family member 2)
- FAM168B (family with sequence similarity 168 member B)
- LPL (lipoprotein lipase)
- PRRT1 (proline rich transmembrane protein 1)
- ZP1 (zona pellucida glycoprotein 1)
- LRBA (LPS responsive beige-like anchor protein)
- SERTM2 (serine rich and transmembrane domain containing 2)
- TJAP1 (tight junction associated protein 1)
- TRARG1 (trafficking regulator of GLUT4 (SLC2A4) 1 (gene/pseudogene))
- BFSP2 (beaded filament structural protein 2)
- ROCK1 (Rho associated coiled-coil containing protein kinase 1)
- BLTP1 (bridge-like lipid transfer protein family member 1)
- OR4E2 (olfactory receptor family 4 subfamily E member 2)
- FMN2 (formin 2)
- SMPDL3B (sphingomyelin phosphodiesterase acid like 3B)
- C1orf210 (chromosome 1 open reading frame 210)
- ANKRD24 (ankyrin repeat domain 24)
- GPR179 (G protein-coupled receptor 179)
- MAST1 (microtubule associated serine/threonine kinase 1)
- TMEM151B (transmembrane protein 151B)
- PKDREJ (polycystin family receptor for egg jelly)
- FMNL1 (formin like 1)
- FCGRT (Fc gamma receptor and transporter)
- VSTM5 (V-set and transmembrane domain containing 5)
- MTMR1 (myotubularin related protein 1)
- ABCA5 (ATP binding cassette subfamily A member 5)
- PLEKHM3 (pleckstrin homology domain containing M3)
- GJB4 (gap junction protein beta 4)
- ZP4 (zona pellucida glycoprotein 4)
- EVC2 (EvC ciliary complex subunit 2)
- RAB2B (RAB2B, member RAS oncogene family)
- ATF4 (activating transcription factor 4)
- SERINC1 (serine incorporator 1)
- NCKAP1 (NCK associated protein 1)
- ATP6V1C1 (ATPase H+ transporting V1 subunit C1)
- ZDHHC19 (zDHHC palmitoyltransferase 19)
- NLRP6 (NLR family pyrin domain containing 6)
- PSD2 (pleckstrin and Sec7 domain containing 2)
- NME1 (NME/NM23 nucleoside diphosphate kinase 1)
- GLIPR1L1 (GLIPR1 like 1)
- ITGB1BP1 (integrin subunit beta 1 binding protein 1)
- CPS1 (carbamoyl-phosphate synthase 1)
- PLA2G5 (phospholipase A2 group V)
- RTN2 (reticulon 2)
- TMEM161B (transmembrane protein 161B)
- STAC (SH3 and cysteine rich domain)
- TBC1D3D (TBC1 domain family member 3D)
- RABAC1 (Rab acceptor 1)
- GUCA1B (guanylate cyclase activator 1B)
- PLAAT3 (phospholipase A and acyltransferase 3)
- HYAL3 (hyaluronidase 3)
- SPIRE2 (spire type actin nucleation factor 2)
- FIMP1 (fertilization-influencing membrane protein 1)
- SH3TC2 (SH3 domain and tetratricopeptide repeats 2)

Genes annotated directly: is active in, IBA (401):
A1BG ABHD13 ABL1 ABL2 ABR ACAP1 ACAP3 ACBD6 ACSL3 ACTN3 ACTN4 ADAM18 ADAM32 ADGRA1 ADGRA3 ADGRD2 ADGRF2P ADGRF3 ADGRF4 ADGRG4 ADGRG7 ADGRL2 AJM1 ALDH3B2 AMOT
AMOTL1 AMOTL2 AMPH ANXA10 ANXA11 ANXA2P2 ANXA6 ANXA9 APBA1 APBA2 APBA3 AQP12A AQP12B ARF3 ARHGAP12 ARHGAP27 ARHGAP44 ARHGAP9 ARHGEF40 ARL11 ARL14 ARL17A ARRDC5 ASAP1 ASAP3
ATP10B ATP2C1 ATP6V1B1 ATP8B3 ATP9B AXIN2 BCHE BIN1 C15orf62 C9JQL5 CBLC CCDC141 CCNYL1B CCNYL2 CCNYL3 CD300H CDC42EP4 CEACAM18 CEACAM19 CEACAM20 CHAD CHRFAM7A CKLF CLCN4 CLDND2
CLINT1 CMTM1 CMTM2 CMTM3 CMTM4 CMTM5 CMTM7 CMTM8 CNGA2 CNGA4 CNTNAP1 CNTNAP2 CNTNAP3B CNTNAP5 CORO2A CORO2B CORO6 CORO7 CP CPN2 CPNE4 CPNE5 CPNE8 CPNE9 CR1L
CRB2 CSNK1G1 CSNK1G2 CSNK1G3 CTNND2 DCBLD1 DEPTOR DNM3 DOCK1 DOCK2 DOCK3 DPEP2 DTNBP1 ECE2 EEF1AKMT4-ECE2 EGFLAM EHBP1L1 ELFN1 ELFN2 ENTHD1 EPN2 EPN3 EPS8 EPS8L1 EPS8L2
EPS8L3 EVL FCHSD1 FOLR3 FRK FRMD1 FRMD8P1 FRMPD2 GARNL3 GAS7 GGT2P GGT3P GPR157 GPRIN2 GPRIN3 GRAP GRAP2 GRID1 GRTP1 GSG1 GSG1L2 HEPHL1 HMCN1 HMCN2 HMOX1
HSP90AA2P HSP90AB2P HSP90AB3P HSP90AB4P IGLON5 IGSF1 IGSF21 IL17REL IL22RA2 IQCJ-SCHIP1 IRAK3 ITFG1 ITK ITM2A ITPR1 ITSN2 KIAA1755 KIR3DX1 KLRC3 KLRC4 LAIR2 LAMA1 LAMA2 LAMA3 LAMA4
LHFPL3 LHFPL4 LILRA6 LILRB5 LIM2 LIMD2 LINGO2 LINGO3 LINGO4 LLGL1 LLGL2 LMBR1 LOC107984156 LRP10 LRP1B LRP3 LRRC17 LRRC24 LRRC3 LRRC3B LRRC3C LRRC4 LRRC4C LRRC53 LRRN1
LRRN2 LRRN3 LTF LY6G6E MANSC4 MATK MFSD12 MICAL1 MICALL1 MMEL1 MPP2 MPP4 MPP7 MPZL2 MPZL3 MRC2 MS4A10 MS4A12 MS4A13 MS4A14 MS4A15 MS4A18 MS4A5 MS4A6A MS4A6E
MS4A7 MX1 MX2 MYCBP2 MYCBPAP MYO1A MYO1D MYO1E MYO1H MYOT MYPN NALF2 NEXN NOS2 NPY6RP OR4N4C OR52E8 OR52H1 OR5D3 OR8J2 OSBP OSBP2 OSBPL1A OSCP1 PALLD
PDZD7 PIK3C2G PIK3CA PIK3CB PIP4K2C PIP5KL1 PIPSL PLEK PLEKHG4 PLEKHG4B PLPPR2 PLPPR3 PLS1 PLS3 PLSCR5 PRICKLE1 PRICKLE2 PRPH PRPH2 PRSS51 PSG11 PSG2 PSG5 PSTPIP2 PTK6
PTPN5 Q3C1V9 RAB12 RAB17 RAB20 RAB3GAP2 RAB40AL RAB42 RALGDS RAP1GAP RAPGEF1 RAPGEF5 RAPGEFL1 RASGEF1A RASGEF1B RASGEF1C RASL12 REM1 REPS2 RERG RGL1 RGL3 RGL4 RHEB RHEBL1
RHOBTB1 RHOBTB2 RNH1 ROBO4 SAMD8 SCART1 SCHIP1 SCUBE2 SEMA3A SEMA3B SEMA3C SEMA3D SEMA3E SEMA3F SEMA3G SEMA4C SEMA5B SH2B1 SH2B3 SH3BP1 SHC2 SHC3 SHC4 SIDT1 SIGLEC11
SIGLEC12 SIGLEC8 SIRPB2 SIRPD SLA SLC10A3 SLC10A5 SLC22A10 SLC22A14 SLC22A20P SLC22A23 SLC22A25 SLC22A31 SLC22A9 SLC26A10P SLC27A3 SLC30A3 SLC39A12 SLC39A5 SLC6A16 SLC7A14 SLC9A8 SLC9C1 SLURP2 SNAP47
SNX33 SORBS2 SORBS3 SOS2 SPART SPTA1 SPTAN1 SPTBN2 SPTBN5 SRMS STAU2 STEAP1B STEAP3 STX17 SVOP SVOPL SYT10 SYT12 SYT15B SYT17 SYT5 SYTL5 TBC1D2 TBC1D2B TF
THSD7B TLR8 TMEM130 TMEM202 TMEM278 TNFRSF19 TNK1 TPBGL TPRA1 TRIL TRIM23 TSPAN11 TSPAN16 TSPAN18 TSPAN19 TSPAN3 TSPAN32 TSPAN6 UNC13C UNC5CL UPK3A VAPB VSIG10 VSIG10L2 VSTM1
WHRN

Genes annotated directly: is active in, IBA | located in, ISS; IEA (77):
GRIN3B, BEST3, LRP4, GRIN3A, ARHGEF25, RGMB, CLDN18, CALHM2, UNC13A, UNC13B, SLC38A6, TENM1, LHFPL5, FGR, TAAR2, SYT3, PLEKHG5, OPN1MW2, HOMER2, SPRED3, PLPPR1, OTOP2, JPH2, PIP5K1B, DPEP3,
TAMALIN, KREMEN1, CBARP, TSPAN17, STX19, TAAR3P, OR5AR1, BEST2, ALOX15, PRSS12, HYCC2, TTC7A, ATP6V1B2, VIM, PTK2, LIMA1, FCHO2, ADGRE4P, NPTN, MUSK, GPM6B, TENM3, SLC9A9, CPNE2, RAP1BL,
GPR22, OPN1MW3, SLC39A11, PACSIN1, PLPPR5, NPY4R2, TSPAN12, PANX3, TEX38, COBL, EHD4, PIP4P2, VCL, GABRP, TMPRSS7, ASIC4, GRAMD1C, SYT6, PIP4P1, MYMX, OPALIN, ENPP5, GPM6A, MICALL2, CLDN34,
KCTD3, OTOP3

Genes annotated directly: is active in, IBA | located in, IDA (17):
- AFDN (afadin, adherens junction formation factor)
- ARHGAP15 (Rho GTPase activating protein 15)
- BMX (BMX non-receptor tyrosine kinase)
- CDC42EP1 (CDC42 effector protein 1)
- CDC42EP3 (CDC42 effector protein 3)
- EHBP1 (EH domain binding protein 1)
- ENAH (ENAH actin regulator)
- HOMER3 (homer scaffold protein 3)
- LCP1 (lymphocyte cytosolic protein 1)
- LST1 (leukocyte specific transcript 1)
- NOS1 (nitric oxide synthase 1)
- SIPA1L3 (signal induced proliferation associated 1 like 3)
- SLC41A3 (solute carrier family 41 member 3)
- SLC9C2 (solute carrier family 9 member C2 (putative))
- STYK1 (STY kinase 1)
- TCAF2C (TRPM8 channel associated factor 2C)
- TLN1 (talin 1)

Genes annotated directly: is active in, IBA | located in, TAS (70):
- OXER1 (oxoeicosanoid receptor 1)
- CD300LG (CD300 molecule like family member g)
- SEMA5A (semaphorin 5A)
- NRP2 (neuropilin 2)
- KCNH4 (potassium voltage-gated channel subfamily H member 4)
- RGS9 (regulator of G protein signaling 9)
- SOS1 (SOS Ras/Rac guanine nucleotide exchange factor 1)
- LRRC4B (leucine rich repeat containing 4B)
- SIGIRR (single Ig and TIR domain containing)
- KCNJ9 (potassium inwardly rectifying channel subfamily J member 9)
- TNFRSF10D (TNF receptor superfamily member 10d)
- KCNJ8 (potassium inwardly rectifying channel subfamily J member 8)
- CA14 (carbonic anhydrase 14)
- SNAP29 (synaptosome associated protein 29)
- SLC9A4 (solute carrier family 9 member A4)
- RND2 (Rho family GTPase 2)
- HEPH (hephaestin)
- ADAM20 (ADAM metallopeptidase domain 20)
- ADAM21 (ADAM metallopeptidase domain 21)
- SLC1A7 (solute carrier family 1 member 7)
- OR1N2 (olfactory receptor family 1 subfamily N member 2)
- C4BPA (complement component 4 binding protein alpha)
- CHRNA6 (cholinergic receptor nicotinic alpha 6 subunit)
- IRAK2 (interleukin 1 receptor associated kinase 2)
- SIRPG (signal regulatory protein gamma)
- KCNH5 (potassium voltage-gated channel subfamily H member 5)
- CEACAM3 (CEA cell adhesion molecule 3)
- LILRA1 (leukocyte immunoglobulin like receptor A1)
- ABHD17C (abhydrolase domain containing 17C, depalmitoylase)
- KCNJ3 (potassium inwardly rectifying channel subfamily J member 3)
- NPR1 (natriuretic peptide receptor 1)
- SLC9A2 (solute carrier family 9 member A2)
- DCC (DCC netrin 1 receptor)
- SLC22A8 (solute carrier family 22 member 8)
- SLC4A5 (solute carrier family 4 member 5)
- RGS12 (regulator of G protein signaling 12)
- KCNJ14 (potassium inwardly rectifying channel subfamily J member 14)
- PIK3CD (phosphatidylinositol-4,5-bisphosphate 3-kinase catalytic subunit delta)
- SLC5A8 (solute carrier family 5 member 8)
- SLC6A14 (solute carrier family 6 member 14)
- KCNK15 (potassium two pore domain channel subfamily K member 15)
- RND3 (Rho family GTPase 3)
- IL1RAPL2 (interleukin 1 receptor accessory protein like 2)
- SIGLEC5 (sialic acid binding Ig like lectin 5)
- KCNK7 (potassium two pore domain channel subfamily K member 7)
- SIGLEC16 (sialic acid binding Ig like lectin 16 (gene/pseudogene))
- IRAK4 (interleukin 1 receptor associated kinase 4)
- KCNJ5 (potassium inwardly rectifying channel subfamily J member 5)
- KCNK6 (potassium two pore domain channel subfamily K member 6)
- RGS11 (regulator of G protein signaling 11)
- DNM2 (dynamin 2)
- KCNN1 (potassium calcium-activated channel subfamily N member 1)
- KREMEN2 (kringle containing transmembrane protein 2)
- RAPGEF4 (Rap guanine nucleotide exchange factor 4)
- DGKG (diacylglycerol kinase gamma)
- ATP11B (ATPase phospholipid transporting 11B (putative))
- SLC13A1 (solute carrier family 13 member 1)
- SYT9 (synaptotagmin 9)
- TNFSF9 (TNF superfamily member 9)
- IRAK1 (interleukin 1 receptor associated kinase 1)
- ADAM30 (ADAM metallopeptidase domain 30)
- SYT2 (synaptotagmin 2)
- IFNLR1 (interferon lambda receptor 1)
- DGKI (diacylglycerol kinase iota)
- SLC5A10 (solute carrier family 5 member 10)
- MS4A3 (membrane spanning 4-domains A3)
- LILRA3 (leukocyte immunoglobulin like receptor A3)
- PLD1 (phospholipase D1)
- PATJ (PATJ crumbs cell polarity complex component)
- SLC10A6 (solute carrier family 10 member 6)

Genes annotated directly: located in, TAS (254):
ITGAE PLPP4 RGS18 SV2B PLAU PDE6G SPARC CD207 ITGA1 SCAMP1 PCSK6 FXYD2 PAK2 INPP5B CARD9 SURF4 MUC7 GLYCAM1 ITGA11 DLG3 COLEC12 ORMDL3 RAB27B AP1M1 GNAT1
PAK5 SLC15A4 LHFPL2 HPSE F9 SV2C TNFRSF11B CRB3 VPS35L AGPAT2 C4BPB ITGA10 OTOA DCXR SV2A GAD2 FABP5 MLEC MUC20 CTSZ KCNAB3 SLITRK1 SERPINB6 TREML4 DNAJC13
SERPINB2 WNT7B RAB7A LRTOMT HNRNPF PLPP6 PSAP RGS20 PLCH1 MUC19 DLGAP4 SERPINB10 EXOC8 SLC36A4 GRK3 DDOST ITGBL1 MUCL1 SLC67A1 VAV1 CACNA1E MGAM SLAMF7 TMBIM1 GAD1
KCNA7 F2 DYNC1LI1 ARL8A MUC6 MDM2 TMEM179B APOB GLG1 NPDC1 LDLRAP1 COL26A1 TMX3 UBA52 SLC45A3 PLB1 SH3KBP1 PLG MADCAM1 PIANP ARL6 WNT4 ERLIN2 CATSPER3 PIK3R1
TAB3 CDSN TRIB3 CYB5R1 F11 ART1 DYNLL1 CLTC SLITRK3 WNT6 SERPINC1 SH3GL2 APH1B DYNLL2 ABCA13 PDE6B FRMPD3 RGS21 MUC2 FN1 HPSE2 GNAT2 LAMTOR3 IRAG2 GAA
